Compound: PMID20855207C25
Species: Homo sapiens
Database: Probes & Drugs

Targets (7):
- AURKA (aurora kinase A): inhibitor; biochemical pActivity 8.4
- AURKB (aurora kinase B): inhibitor; biochemical pActivity 7.89
- CHEK1 (checkpoint kinase 1): inhibitor; biochemical pActivity 6.85
- IRAK4 (interleukin 1 receptor associated kinase 4): biochemical pActivity 5.75
- KDR (kinase insert domain receptor): biochemical pActivity 6.15
- LCK (LCK proto-oncogene, Src family tyrosine kinase): biochemical pActivity 6.29
- RPS6KA3 (ribosomal protein S6 kinase A3): biochemical pActivity 6.48
